ZNF526 (zinc finger protein 526)
Homo sapiens, ChEA3 tissue library, breast

Content: genes co-expressed with the factor in samples of this tissue

Co-expressed genes (300):
RP11-359P18.5 RBFOX3 RP11-758H6.1 RP11-158L12.2 HNRNPA1P69 RP3-455E7.1 KRTAP9-3 DKKL1 CTD-2336O2.2 IGHV2OR16-5 NUP210P1 MTND4P21 KRTAP10-10 RABL2B HNRNPA1P40 AKR1D1P1 MED15P7 FAM220BP RFPL3 CA15P1 FEM1AP4 INKA2 GAMTP2 CEACAMP5 ZP3
KRT18P4 RP11-478B9.3 RP11-615I2.3 CCDC149 MRPS33P3 TAAR5 AC090505.5 KCNK16 LLNLF-136C3.1 RP4-593A12.1 MED15P6 NUTM1 AC007136.1 RP11-544H14.1 PRAMEF26 NEK4P2 OR6C4 MTND2P20 CDK20 TMEM97P2 MIPEPP1 GPHA2 PRDX3P3 OR52A1 EXOSC3P2
AC069154.4 ABC9-43961700F1.1 TECTB PHKBP1 RP11-118D22.3 MYCLP2 OLIG3 AKR1B1P6 OR5B3 MTCYBP10 RP11-575G13.3 RP11-434C1.5 AC009014.3 RP11-88L20.1 SOST RP11-48O20.5 RP11-278L15.4 AC073091.2 CCL17 CTD-2343P13.1 CCNB1IP1P1 RP11-385M4.3 AF121897.4 C9orf85 AC073150.6
GGTLC5P TMEM273 OTOG AC004987.10 RP11-224O19.5 P2RX6 TBC1D22A KRTAP9-2 AC007908.1 RP11-21G20.4 OR51R1P REXO1L3P RP4-810F7.1 RP4-614C10.1 FLYWCH1P1 ELOCP32 RP11-98L5.5 RP11-638O6.1 GGTLC4P MAGEB5 RPS12P15 RP11-278L15.3 RP11-344L13.1 FEM1AP2 MTHFD2P4
RP11-98P2.1 ANKRD63 ARL5AP2 CTC-327F10.1 IGHV3OR16-16 GSTA5 AL360294.1 RP11-427E4.1 ESCO1 LINC02694 UNC93B6 GGT3P RP5-1059H15.1 ANKS6 QRSL1P2 OR52B2 HOXB1 PLEKHD1 IGKV2OR2-1 AL133247.3 HYAL6P CTD-2315A10.2 RP11-366M4.18 STRC ATOH1
STRCP1 ELOCP30 RP4-753D5.3 MTND4P25 DNAJB3P CCDC187 SPATA31C2 RP4-663N10.3 C19orf84 CICP13 RP11-365D9.1 RP11-295B17.6 AKR1B10P1 BPIFA4P JADE2 RP11-12A20.4 RFPL3S KRTAP12-2 RP11-138A23.1 CDIPTOSP GLI1 PRAMEF11 TP53TG3GP OR8B12 RP11-740D6.3
OR5AK3P RP11-265D19.7 MROH3P RPL7P25 ZNF16 RCC2P7 DCAF13P3 AC005077.5 RP11-228G3.1 SIGLEC11 FEM1AP1 ACCS RAB9BP1 MTND5P23 GOLGA2P1 VAX2 CTD-2008P7.7 RAET1M RP11-813B8.2 CFC1B OR4R3P GGT8P OR1P1 MTND6P10 PIP5K1P2
CCNT2P1 RP11-144A16.5 GPR61 HMGB4 PHB1P2 ARGFXP1 TEX56P TRBV6-4 CCDC140 CES4A RP11-986E7.2 FAM90A15 RP11-428F18.2 PRPH RP11-249C24.12 KRTAP9-8 RPS11P6 LILRP1 GUCY2GP GPN2 RNF138P2 YRDCP2 KRTAP12-3 RCC2P5 RNF113B
ZNF705G RP11-191L9.5 OR51I1 OR10AF1P NME1P1 RPL5P16 RP11-272M24.2 RP4-609E1.2 PHB1P14 OR7E8P RP11-96K14.1 SPATA22 GRAMD4P1 BNIP3P2 RP11-841C19.4 IGHVIII-67-4 SATL1 ZNF790 ZNF214 CDC20P1 SPATA31E1 SNX18P23 LL0XNC01-16G2.1 RP11-507J18.1 RP6-186E3.1
RP11-505K9.3 CFL1P7 CSTP2 HCN4 C1orf94 ZNF587P1 ACER1 RILP FSD1 STKLD1 IL31RA AF003529.2 EIF2AP4 HAUS8 RP3-486D24.1 RP3-474G15.1 SPDYE19P OR10J6P AC074117.13 KCNN3 GAPDHP54 BCLAF1P1 AC009541.1 C2CD4D OR7E4P
CCL24 MTHFD1P1 TUBB8P5 AC213203.1 GTF3AP6 GAS2L2 OR51E1 FAR2 OR10N1P AC006548.26 ZNF346 IGHV1OR15-2 NPC1L1 UBE3AP2 GGTLC3 BMP6P1 RP11-344N17.9 AL928654.7 GPR3 ANKRD33 RP11-440D17.2 DDX39BP2 KRT18P3 RP11-468N14.10 GOLGA8S
KLF18 OR10J5 PRAMEF17 OR5AL1 RP1-253B10.2 RP11-534I8.1 RP11-12A20.13 KRT18P24 OR52S1P PTGER1 SLC35E4 PPIAP7 TPTE2 RPEP5 OR52E2 RPL23AP54 SEMA4F RP13-580B18.2 KLF14 GS1-259H13.13 CEND1 KIAA1614 VN1R96P SEBOX ZSCAN10
